Organism: Mus musculus
Source: miEAA, GO Annotations indirect mature

microRNAs (15):
- mmu-miR-410-3p
- mmu-miR-450b-5p
- mmu-miR-210-3p
- mmu-miR-1912-3p
- mmu-miR-669o-3p
- mmu-miR-126a-5p
- mmu-miR-425-5p
- mmu-miR-344d-3p
- mmu-miR-344e-3p
- mmu-miR-669a-3p
- mmu-miR-590-3p
- mmu-miR-669a-3-3p
- mmu-miR-186-5p
- mmu-miR-684
- mmu-miR-17-5p

microRNA set: regulation of odontogenesis (GO:0042481)
